# H3K27me3 Rectal Smooth Muscle

Organism: Homo sapiens
Source: Enrichr library Epigenomics Roadmap HM ChIP-seq
Set type: genes marked by a histone modification in a cell type, from ChIP-seq
Resource: http://www.roadmapepigenomics.org/

Genes (1353):
CYP2F1 EFHC2 KCNC2 ROBO2 CALCA CPNE4 UPK3A MIR9-3 CHST5 ZNF804A KCNB2 NOL4 ITGB2 ZMAT4 PLVAP SEC14L2 OSBPL6 NEUROD4 ESRRG SNX22 CCRL2 VLDLR GPR143 EPHX3 CLDN1
RRM2 ITGA3 MIXL1 GRB10 GAL3ST4 CDCP1 GSG1L EPO CACNA1S IRAK3 SLC6A15 PLXNA4 FIGLA ZNF853 FBXL7 PLEKHA7 GULP1 TF ZNF880 SALL2 XK BMP8B CCNB3 GRID2 HK3
CADM2 ZIK1 FAM184B PLIN5 DHDH NMU SHISA8 SNX31 MKX PRKD1 EXOC3L2 DNER OR8B8 CLDN11 GRM3 FSTL4 ST6GALNAC5 CAMK2B CADM4 PCDHAC2 GCKR TRIB2 IKBKE TRHDE MARCKS
BTG4 KCNV1 MRGPRF GPR62 CRYAB CCKAR FSTL3 DMWD SYT14 BCAT1 CHRM4 CALCR NPY2R MAGEA2 PTHLH LHFPL3 DENND2D QRFPR LONRF2 ADAMTS7 KCNH1 LRRC46 SLC6A20 STARD8 C1QTNF1
LRRC10B MALL PCDH7 TMEFF2 HOMER3 SLIT1 EPN3 PLLP CYP2F2P KCNMA1 KRTAP5-7 IGFL2 SLC16A12 GRM7 ARHGAP20 SPECC1 NEFH WNT7A POU2F2 MIR376B RBMS1 SYT1 IKZF1 CFAP144P1 SAMD12
MSI1 CADM3 GALNTL6 OCA2 KIF7 PKP3 VTCN1 FBN1 ATP2C2 FAM24A MIR152 GLDC SNAP25 NOG APBA1 MAGEA9B GPR63 PRSS23 GALNT3 SLC5A2 SOX3 NPY SFRP2 SLC7A2 NINJ1
SEMA6C CSH1 F5 FOXI2 OR10A6 SPTSSB MAMLD1 SLC47A2 HOXD1 TAC1 WNT3A LAMC2 SGCZ ACP5 TEKT2 GRM6 COL5A3 F2RL1 IL17C CLDN3 CRYBA2 SIGLEC14 OSR2 LRP6 PLEKHF1
MTMR7 SNX10 EFNA2 ELAVL3 MECOM ENPP1 CHST4 PDGFRL FAM169A MAPRE2 NLGN2 TMPRSS2 LIN7A MYO3A NKX2-4 HS3ST3A1 MIF TFAP2E CYP1B1 DLX6 CTXN2 NPM2 CLEC2L MIR184 ITGB1BP2
PITPNM3 CA14 PCSK2 IL21R CAMK2A SPTBN4 FGF18 PIM2 CDH7 MYF5 BHLHE22 ATP1B1 ANXA2P2 PRSS2 SIGLEC10 PIP5K1B HEY2 DSCAM IGFL4 ANXA2 LNX1 ST6GALNAC2 OPRM1 ZYG11A ANKRD13B
ID1 SMAGP RGMB KLHL33 MAK CCNA1 ST3GAL1 CHST6 HPSE FERMT1 MAGEA1 NT5E SLC22A7 ZBTB8A CYP4X1 RELL2 TBKBP1 CHN1 IGSF23 KLRG2 GPR88 ADAMTS20 RERG TLR2 ARSI
MMRN2 PCDH17 SLC26A5 SLC35A2 CD209 SLC8A3 SLC4A3 ARMCX1 CXCR1 CAND2 CTPS2 LATS2 ADAMTSL4 FABP5 FUT9 CSH2 SLCO2A1 TGM2 LHFPL1 TNFRSF1A KIT COL24A1 PRSS1 MGLL KCNJ18
MAGEA6 TLL1 SIGLEC5 CD48 WFDC9 SEMA6D ST14 KCNJ3 FGF4 SDSL KRTAP4-11 FOLR3 HHEX MASP1 ZG16B SIM2 SERPINA12 PRUNE2 IL17D GSX2 GAS7 UPK2 RTBDN NFATC2 PLA2G2E
RARRES2 SPR TJP1 TMEM125 C1S GNG13 GREB1 GPR101 OVOL2 TPBG PLEKHH3 PALM3 NPY5R DLEC1 ACTN1 ZNF324 SLC22A23 TNC TMEM37 CHST11 AP1M2 PM20D1 MAL2 NKX6-2 COL9A3
CDS1 IQGAP3 FNDC5 PRIMA1 RAI14 RGS8 TSHZ2 KCNMB4 CCDC85A CXCL6 ITM2A LILRA1 MAGEA3 COPZ2 LILRB2 MIR208B FMOD MSC PRM3 DYNC1LI2 STOX2 ARHGEF9 JPH3 CD3E CPXM2
RPL36A AKR7A2 SUSD4 VSIG1 KRTAP2-1 ACTRT2 MAGEA12 ITPR3 SNAI1 KIRREL2 MATN2 FXYD5 SHISA2 FAM149A NPFFR2 SPEM1 TRPM3 PPARG BCL6B CAP2 RHBDF1 KCNH7 ADARB2 DACH2 GNMT
TMEM26 ZNF462 SH3TC1 SLCO5A1 SYBU DPYSL3 SGK1 MPP3 VASH2 ST8SIA4 GP5 PRLR MICAL3 SHANK3 RAMP2 FBLN2 IL1RAPL2 DLGAP1 VSNL1 SHISA4 MT1X ID4 PRKCG GPR39 BARX2
NSUN7 RBP1 PROP1 MAPK13 LY75 PTPRR BCL2L10 SIX4 KCNQ3 SLC6A4 SLAMF8 SAXO4 NRG2 KDR ITGB4 SNTG1 LPAR3 CPVL STX11 CCDC68 CPNE9 TESC TLL2 C2CD4C OXR1
CHRNA5 LILRB5 GOLGA7B ADAMTS16 LHX5 SALL1 HRH2 ANO3 TRPV4 CA8 GREB1L CMKLR1 CACHD1 LILRA4 SKAP2 NTNG1 PIK3AP1 SNCA SPTB FOXA1 SV2A CKM MAP6 BTC TUBB4A
ZNF275 CR1 LPAR1 ARHGAP10 MIR92B ACTC1 CGNL1 AVPR1B KLK4 MSX1 WWC2 PCSK1 KRT8 ASB2 ALPK3 HIVEP3 TRAPPC2 MSRB3 MCTP1 ASPG NKAIN3 TMEM132A EDA AR FREM3
TMEM114 FAM24B DOCK2 VWA2 REG1A ARHGEF40 LEP SERTM1 ANXA3 PHACTR3 CDH8 GABRB1 ACHE NEFM TTLL7 ADAM23 SPATA2L CYBRD1 ST6GAL1 RALYL HAND1 AK5 ANKRD29 ENPP5 AGBL4
IL11 POU3F4 MAPK8IP1 BTN1A1 KRTAP5-2 VWA3B TERT MUC4 SOX5 ASPRV1 SUSD5 SLC9A2 CCDC71 TMEM63C SMPDL3B SIGLEC11 ADORA2B WTIP SEMA4A NDRG4 PRSS22 SERPING1 PRR16 MAGEA2B CAMSAP2
SYNPR PEG10 RIMS1 ADAMTS1 POPDC3 OLFM2 KRT222 PTPRZ1 EML2 SLC22A3 PCDHGA4 KRTAP4-7 MAPT PTPN5 KRTAP5-10 KRT72 CHST13 DAGLA CCKBR SHROOM4 ZNF629 PRKG1 AIFM3 FZD10 CLEC10A
DKK2 MYO1F SCTR CRB3 KCTD14 CCBE1 PLA2G7 ROR1 ANXA6 SVEP1 GFRA3 ANKS1B MB21D2 NOD2 HEPACAM CRH MAP7D2 ADAMTSL3 OR1N2 CHN2 MEF2B CLDN25 PPP1R42 SLC27A2 NGF
RNF180 TET1 HTR1B CNFN SLC18A3 MIR449C CABP4 GJB1 CIMIP2A UCP1 ADAMTS5 ACAP1 RHOB DMRTA2 CH25H EPDR1 SH3GL2 PDLIM4 STYK1 TMEM229A KIAA1549 SGCE MIR190B APOE SDR16C5
VGLL3 AKR7A3 ANPEP BCAM KIF26B MIRLET7F2 GXYLT2 MATK MARK1 DZIP1L LDOC1 ADRA1A ARHGEF4 MYBL2 PRSS3P2 OFD1 ETNK2 SLC47A1 MAGEL2 CLEC3B CHGB NALCN MOCS1 CIMAP1B RAB3B
PAX4 DIRAS1 CITED4 IGFL3 EXTL1 GLS2 PDLIM2 FAM3A TRPM8 GABRB2 DIAPH2 FZD7 TGFB2 CNKSR2 MBP ATP8B1 NLRC3 RFX6 FUT2BP SOWAHD TNK1 PKP2 SEC14L4 LILRB1 NID2
DSC3 CREB3L1 PTPRE TNFSF8 IL36RN ETV4 ANKDD1A SIGLEC16 GPR139 ZCCHC12 KLHL29 FAT4 ALDH1L2 ABCG4 LDLR SFMBT2 GUCY1A2 GPRC5A C1QL3 CA5B NCALD FOXQ1 LILRA2 F11R RASGEF1C
TMEM51 SERPINA3 IGF2BP3 CNTN1 TTC7B TMEM108 ACTA1 BMP6 SLC26A8 MIR654 RSPH4A TDRD9 HRK MYO5A SEMA7A SLC16A5 TCHHL1 SCUBE2 CNTNAP5 MYO7A ABCG2 CHRND SBSN FNBP1L ARMCX4
JAM3 AMOTL2 SLC30A10 LUZP2 MCC FUT7 PCDHB1 PLA2G3 JUP PCGF2 MOXD1 LRRC1 TMPRSS13 INSM1 TMEM176A RAB39A FRMD3 ELN COL18A1 MAGEA11 SNX32 NRIP2 FUT2 PRG2 OR7A10
GABRA5 NCS1 STK33 AMOT ADAMTSL2 CTNNA2 RAB9B CNN3 CDH15 BEND6 FSTL5 TYMS MPP1 SLITRK3 DHCR24 POU3F2 TCEAL1 DPP6 KY MIR1-1 ANGPT4 LRRC34 ZNF324B VAX1 LMOD1
A1BG LRP1B CCDC136 COL11A1 MAGEA4 ACCSL DNLZ FOXL1 MT2A SNX12 SLC16A3 HAPLN1 JUN CHL1 KCTD8 FGF11 CPNE5 ANO2 NRG1 HAMP C2CD4A ALPI SNX16 B3GAT2 OSBP2
IGFBP1 ENOX1 AKR7L TMEM132C GATA6 RNF152 CHST3 GALP ZSCAN18 PROK2 EMID1 ZNF185 WNT2 MIR34C BSN VASH1 HSPB7 ITIH5 KNCN EREG PLA2G2F NPR3 RORA LYPD3 IFITM5
ACADL GBX2 MCAM GRM2 MIR138-2 GJB4 JPH1 KCNH8 STRA8 IRX2 PLEKHB1 HS6ST3 PPFIA2 BASP1 MRPL10 SNCG LCN10 RRAGD KCNJ11 ARL10 EVC2 AMPH VWC2 CACNG5 KCNG3
SLC2A3 FBLN7 FGF20 RASSF10 CNN1 KCNJ4 COL8A1 SCGB1C1 ADCY8 PDZRN4 NETO2 TEAD2 SULT2B1 ADCY4 AGMAT TREM1 COX6A2 SSTR1 LRRN2 MCOLN2 FMN2 FGFR1 TPH2 NDUFV1 PRRT2
FBLN5 MAFB MAGEA9 FLRT2 RAB3C TNNI3 FOXA3 ATRNL1 CNR1 GLIS1 B4GALNT4 MIR146B MIR34B OSMR LRRC55 C2CD4B PRSS8 BICC1 MAGEA8 LRRC25 MOGAT1 DEFB136 COL4A2 FETUB PSTPIP1
POPDC1 PLCXD3 CALB1 STXBP1 DGCR6L RELN FCAMR LINGO3 EPHA3 EFNA1 CHST9 PDE1B SCGB1C2 FSCN2 WIPF3 PIK3R5 CDCA7 BMP8A MLXIPL CNGA3 FOXD3 PLEK2 SPRY4 CR1L DDIT4L
MIR19B2 SLC4A11 LRRN4 SMAD1 DGCR6 SHC3 EFEMP1 HCRTR1 EPHB4 PLAC9 COL4A3 NFASC KCNC4 ALPP GJA5 HS3ST1 COL4A4 MAP1B COL14A1 TNN TRIB3 AP1S2 CD300LG CXCR2 OAF
MAB21L1 CSF2RB CSRP2 FAM47E-STBD1 PRSS3 RGS6 ALK TMEM171 FLNC SYNPO2 CLVS2 HAPLN2 CHST2 FCRLB LHFPL4 LCN8 EPX NMBR PCDHGA11 RASSF5 FERD3L NXNL2 GLOD5 CCK KCTD19
GRP NODAL CLDN9 RTN2 CDH18 OR4D1 CCNJL TAGLN3 NCAM2 CLDN18 FST HDAC3 SMARCD3 SLC34A3 ART1 HSPA2 LSR CNTN5 ADCY2 KRTAP4-12 TM6SF2 DOCK10 FKBP1B SCGB3A1 PRSS33
SLC16A8 GREM1 KLHL38 FAM110B HTR1A R3HDML VIPR2 PRKCQ LIMCH1 C2CD2 KCNIP2 COXFA4L2 CLU DNAH8 PENK RGL3 KCNJ12 BATF ARHGEF16 SLFN11 CACNA1D ABHD12B ELOVL2 SLC34A2 DOC2GP
COL1A2 GNGT2 GRPR UBASH3B PTGIS ZDHHC9 LY75-CD302 CSPG4 HOOK1 ST3GAL6 SLC16A11 PLXDC2 PGR NLRX1 PCDHGA5 RIMS2 BEST2 ICAM1 EMILIN2 EPB41L4A CEND1 IL12B EGFL7 FRMD4B ICAM5
TMEM196 PPM1H SH3RF3 SPATA18 PEBP4 ZFYVE28 IL27RA MMD2 UHRF1 KCNIP4 MAP7 LGR5 CSHL1 DGKZ IGFBP6 EGR2 DRD1 VPREB1 LAMB1 PGAM2 CCDC88C BOLL KCNJ9 HHIP SCIN
SYT10 SP9 LAMA3 CXADR MIR379 SCGN RHOBTB1 SPINT1 NACAD ZBTB8B RASD2 LYPD5 VRTN FGF14 REM1 RBPMS CAV1 RAP2C ASPHD1 SLC2A14 MEIS2 LILRA6 LRFN5 LILRA5 SLC29A2
HR ABCD1 XKR5 KCNA4 COL6A2 SLC7A9 CTNND2 PNCK CD7 PTPN14 BMPER MAL EYA4 AFAP1 VAV3 RPS6KA3 FABP1 PAMR1 SLC35D3 LEMD1 RAPGEF5 CADPS PROKR2 CLEC14A HCN2
ENDOV SYT17 CSMD1 ZCCHC18 FGF2 TCL1A MEOX2 COL25A1 IL10 MAGEA10 NINJ2 CCDC27 BMP3 SEMA3G SLC34A1 PAX1 EFNA5 LHX1 FREM2 COL5A1 RP1L1 REPS2 RNF212 DKKL1 NKAIN2
GRM5 AIRE SIX1 E2F8 LONRF3 ADAMTS3 TBXA2R ALPG RNF183 CTDSPL PEPD KL PIK3CD TRIM9 UBL4B BHMT2 GPRC5C TRPC4 CDK5R1 RAB31 PPIC CRHR2 CD70 KLK10 SLC15A1
ADAMTS15 NAP1L3 EBF4 HIC1 CHSY3 OVGP1 POU4F3 DOC2B PARM1 TMC8 FEZF2 LMX1A LRRC8C SLFN13 REG1B TBC1D8B DUSP10 BIRC7 SNCAIP FAM162B KRTAP2-4 PLA2G4E ZNF365 GPR50 MIR92A2
HES6 SARDH GH2 GPR83 IL1RAPL1 KCNAB3 BORCS8-MEF2B GAB3 TMEM130 CD79B F2R HCK PLCD1 THBS1 MYOM2 SEMA5A MYOCD TSPAN11 GHSR TMEM200B LRRC4B CNTNAP2 GLI3 MAGI2 CXCL5
MIR363 GRM8 TP53INP2 LPAR2 A4GALT LAMC1 ST8SIA2 LRP3 ELOVL5 PCP4L1 RPP25 SYDE2 STC1 FOS GABRE GDPD2 FGF10 FOXR2 TINAGL1 OXGR1 FGF5 NKD1 CST11 ISM2 RAMP1
THBS4 GDF10 DMGDH CRLF1 KCNN3 ELAVL2 CASKIN1 PAH CDHR5 VCAN INPP4B DLG3 ITGA4 KRTAP2-3 PON3 GPR149 ADAMTS9 PREX2 GIPC3 RAI2 HCRTR2 STAR EPHA6 NOS1 CTHRC1
NFAM1 LILRA3 CELSR1 ELAVL4 TUBB6 ANKRD34C TNFAIP2 SNAI2 MANEAL WFIKKN2 PCDHAC1 FBP1 SRD5A2 HTR2C KCNQ4 ARTN DDAH1 SYDE1 CHMP4C ANKRD45 ZNF711 SP8 GABRA2 BMPR1B GPSM1
MATN3 F7 NRG3 MYRIP SAMD14 GPR25 FABP5P3 LAYN FCGBP GPR160 TSC22D3 PTK7 LMO1 TMEM45B FGFR4 BSND PTCHD1 FAM81A WFDC2 OR7A17 L3MBTL1 TCF7L1 GNA14 COLEC12 C1R
RAB6B GPR150 KRTAP4-6 DDX25 MIR206 TPPP3 VSTM4 LOXL2 OGT B3GNT9 CDX4 MRAP2 EFS SCN4B CSF2RA CORO2A CA12 SAT1 FOLR2 PRPS1 BHLHA15 ENO4 IGF2BP1 DAPK1 HSPA12B
CFAP144 NDNF HMCN1 GABRG3 GIMAP8 KEL NTRK3 FAM47E VWA1 GH1 AIF1L BEAN1 MIR98 CHAT RIC3 SDK1 EGLN3 ST3GAL4 NEBL KRTAP2-2 SYT13 LRRTM1 MIR1179 EDNRA MSN
PMAIP1 SPRED3 MIR376C
